CTD Gene-Chemical Interactions
Organism: Homo sapiens
Source: Harmonizome
Chemical-gene interactions curated from literature

ESR1, STS (ZK 164015)
CYP1A2, CYP1B1, ESR1 (diphenyl)
ALDH2, CAT (2-ethoxyethanol)
BCL2, CYP2D6 (methional)
ABCC1, AHR, CYP1A1, NR1H4 (gallocatechol)
CASP3, CASP9, IFNG, IL2, IL4, RELA (gastrodin; A glycoside that has formula C13H18O7. (Chemical Entities of Biological Interest Ontology, CHEBI_80828))
SLC28A2 (Deoxyadenosines)
ACHE, FMO2, TPO (Ethylenethiourea; An imidazolidine that has formula C3H6N2S. (Chemical Entities of Biological Interest Ontology, CHEBI_34750))
ALOX12, ALOX5 (dithiol)
TXNRD2 (triethyl phosphine gold)
CCR3 (proanthocyanidin; A flavonoid oligomer obtained by the the condensation of two or more units of hydroxyflavans. (Chemical Entities of Biological Interest Ontology, CHEBI_26267))
CD86, JUN, MAPK8, PRDX3, RHOA (Kanamycin; Kanamycin is a naturally occurring antibiotic complex from Streptomyces kanamyceticus that consists of several components: kanamycin A, the major component (also usually designated as kanamycin), and kanamycins B, C, D and X the minor components. (Chemical Entities of Biological Interest Ontology, CHEBI_6104))
BAX, TP53 (Acridine Orange; Fluorescent dye useful for cell cycle determination. It is cell-permeable, and interacts with DNA and RNA by intercalation or electrostatic attractions respectively. (Chemical Entities of Biological Interest Ontology, CHEBI_51739))
ALOX12, ALOX5 (acetone phenylhydrazone)
ACHE, BCHE, PEPD, PON1, RGN (cyclohexyl methylphosphonofluoridate)
CYP1B1 (1-vinylpyrene)
AR, ESR1, NR1I2, SHBG (bisphenol B; A bisphenol that has formula C16H18O2. (Chemical Entities of Biological Interest Ontology, CHEBI_34581))
ALOX5, MPO (E 6080)
TET1, TET2 (5-hydroxymethylcytosine; A nucleobase analogue that is cytosine in which the hydrogen at position 5 is replaced by a hydroxymethyl group. (Chemical Entities of Biological Interest Ontology, CHEBI_76792))
PRKAA1 (Ribonucleosides)
HTR1A, HTR1B, HTR7 (5-carboxamidotryptamine; A tryptamine that has formula C11H13N3O. (Chemical Entities of Biological Interest Ontology, CHEBI_48292))
ADRB2 (tulobuterol)
KRAS (benzotrichloride; A benzene that has formula C7H5Cl3. (Chemical Entities of Biological Interest Ontology, CHEBI_82274))
EEF1A1, SPP1 (swinholide A)
CYP2A6, CYP2B6, CYP2C9 (5-hydroxyvalproate)
ADRB3 (SR 59119A)
EGFR, PTGS1, PTGS2 (malabaricone B)
ACHE (thiodicarb; An organic sulfide that has formula C10H18N4O4S3. (Chemical Entities of Biological Interest Ontology, CHEBI_38548))
UGT1A1, UGT1A10, UGT1A7, UGT1A8, UGT1A9 (2',5'-dihydroxychalcone)
FECH (Porphobilinogen; A dicarboxylic acid that is pyrole bearing aminomethyl, carboxymethyl and 2-carboxyethyl substituents at positions 2, 3 and 4 respectively. (Chemical Entities of Biological Interest Ontology, CHEBI_17381))
